Disease: paroxysmal nocturnal hemoglobinuria
Species: Rattus norvegicus
Database: Rat Genome Database disease ontology annotations
Description: An acquired hemolytic anemia that is characterized by abdominal pain, hematuria, esophageal dysmotility and thrombosis, has material basis in defect in the cell membrane glycosyl phosphatidylinositols that protect red blood cells from the innate complement immune system.
Identifier: DOID:0060284
Synonyms: cold paroxysmal hemoglobinuria; Marchiafava Micheli Syndrome; paroxysmal hemoglobinuria
Parent terms: is a myelodysplastic syndrome; is a hemoglobinuria
Child terms with annotated genes: Paroxysmal Nocturnal Hemoglobinuria 1 (2); Paroxysmal Nocturnal Hemoglobinuria 2 (1)
Evidence codes: ISO sequence orthology

Genes annotated directly (7):
- C3 (complement C3): ISO PMID:6915939
- C5 (complement C5): ISO from OMIM; ISO from ClinVar PMID:25741868
- Cxcr4 (C-X-C motif chemokine receptor 4): treatment, ISO PMID:22206707
- Piga (phosphatidylinositol glycan anchor biosynthesis, class A): ISO from ClinVar; ISO PMID:12424196; ISO from CTD PMID:15720958
- Pigt (phosphatidylinositol glycan anchor biosynthesis, class T): ISO from CTD PMID:25417052
- RT1-Ba (RT1 class II, locus Ba): ISO PMID:12070003
- RT1-Bb (RT1 class II, locus Bb): ISO PMID:12070003
